Organism: Sus scrofa
Source: Gene Ontology annotations
Aspect: biological process
Evidence codes: IEA electronic annotation

Genes annotated directly (1):
- LONP1 (lon peptidase 1, mitochondrial): involved in, IEA

Further genes annotated to more specific terms (4):
- SELENOF (selenoprotein F)
- DNAJC2 (DnaJ heat shock protein family (Hsp40) member C2)
- TELO2 (telomere maintenance 2)
- PBDC1 (polysaccharide biosynthesis domain containing 1)

GO term: 'de novo' protein folding
The process of assisting in the folding of a nascent peptide chain into its correct tertiary structure.
Identifier: GO:0006458
Synonyms: nascent chain protein folding
Parent terms: is a protein folding
Child terms with annotated genes: 'de novo' cotranslational protein folding (3); 'de novo' post-translational protein folding (1)
